# Vasculature-endothelial cell

Organism: Homo sapiens
Source: Harmonizome dataset Tabula Sapiens Gene-Cell Associations
Set type: cell type
Association: gene-cell type associations by differential expression of gene across cell types
Measurement: gene expression by RNA-seq

endothelial cell from vasculature associated with CL_0000115 (Tabula Sapiens)

Genes (100):
- BMX (BMX non-receptor tyrosine kinase)
- HYAL2 (hyaluronidase 2)
- TSPAN7 (tetraspanin 7)
- RASA4 (RAS p21 protein activator 4)
- SYT15 (synaptotagmin 15)
- LTC4S (leukotriene C4 synthase)
- ACKR1 (atypical chemokine receptor 1 (Duffy blood group))
- HEG1 (heart development protein with EGF like domains 1)
- RAMP3 (receptor activity modifying protein 3)
- NPDC1 (neural proliferation, differentiation and control 1)
- ECSCR (endothelial cell surface expressed chemotaxis and apoptosis regulator)
- OLFM1 (olfactomedin 1)
- ADAM15 (ADAM metallopeptidase domain 15)
- MMRN1 (multimerin 1)
- JAM2 (junctional adhesion molecule 2)
- HAPLN3 (hyaluronan and proteoglycan link protein 3)
- NRN1 (neuritin 1)
- PECAM1 (platelet and endothelial cell adhesion molecule 1)
- EPHB4 (EPH receptor B4)
- TBX1 (T-box transcription factor 1)
- THSD1 (thrombospondin type 1 domain containing 1)
- BCR (BCR activator of RhoGEF and GTPase)
- PDIA5 (protein disulfide isomerase family A member 5)
- CPLX1 (complexin 1)
- RAB3C (RAB3C, member RAS oncogene family)
- LRRC1 (leucine rich repeat containing 1)
- EGFL7 (EGF like domain multiple 7)
- GIMAP6 (GTPase, IMAP family member 6)
- GIMAP7 (GTPase, IMAP family member 7)
- LMO2 (LIM domain only 2)
- GPR146 (G protein-coupled receptor 146)
- WNT9B (Wnt family member 9B)
- PTPN5 (protein tyrosine phosphatase non-receptor type 5)
- PLAT (plasminogen activator, tissue type)
- SEMA6A (semaphorin 6A)
- NUAK1 (NUAK family kinase 1)
- GJC2 (gap junction protein gamma 2)
- KLHL3 (kelch like family member 3)
- GIMAP1 (GTPase, IMAP family member 1)
- SH2D3C (SH2 domain containing 3C)
- MMRN2 (multimerin 2)
- MAPK11 (mitogen-activated protein kinase 11)
- LRRC70 (leucine rich repeat containing 70)
- SLCO2A1 (solute carrier organic anion transporter family member 2A1)
- SCARF1 (scavenger receptor class F member 1)
- ADCY4 (adenylate cyclase 4)
- GIMAP8 (GTPase, IMAP family member 8)
- CRIM1 (cysteine rich transmembrane BMP regulator 1)
- FAM124B (family with sequence similarity 124 member B)
- CLEC14A (C-type lectin domain containing 14A)
- LDB2 (LIM domain binding 2)
- PTPRM (protein tyrosine phosphatase receptor type M)
- DHH (desert hedgehog signaling molecule)
- ADM5 (adrenomedullin 5 (putative))
- VWF (von Willebrand factor)
- GBP4 (guanylate binding protein 4)
- ELK3 (ETS transcription factor ELK3)
- PTPRB (protein tyrosine phosphatase receptor type B)
- FBXO31 (F-box protein 31)
- HSPG2 (heparan sulfate proteoglycan 2)
- ELOVL7 (ELOVL fatty acid elongase 7)
- DKK2 (dickkopf Wnt signaling pathway inhibitor 2)
- PLVAP (plasmalemma vesicle associated protein)
- BMP6 (bone morphogenetic protein 6)
- THSD7A (thrombospondin type 1 domain containing 7A)
- SCN1B (sodium voltage-gated channel beta subunit 1)
- HLA-E (major histocompatibility complex, class I, E)
- MYRIP (myosin VIIA and Rab interacting protein)
- MMP28 (matrix metallopeptidase 28)
- RPGR (retinitis pigmentosa GTPase regulator)
- SHE (Src homology 2 domain containing E)
- PREX2 (phosphatidylinositol-3,4,5-trisphosphate dependent Rac exchange factor 2)
- PKN3 (protein kinase N3)
- RASSF9 (Ras association domain family member 9)
- CARD10 (caspase recruitment domain family member 10)
- PIK3C2A (phosphatidylinositol-4-phosphate 3-kinase catalytic subunit type 2 alpha)
- SULF2 (sulfatase 2)
- ERG (ETS transcription factor ERG)
- NOSTRIN (nitric oxide synthase trafficking)
- DNM3 (dynamin 3)
- GDF3 (growth differentiation factor 3)
- NHSL2 (NHS like 2)
- CLDN5 (claudin 5)
- THBD (thrombomodulin)
- CCM2L (CCM2 like scaffold protein)
- TMEM44 (transmembrane protein 44)
- IL33 (interleukin 33)
- NHERF2 (NHERF family PDZ scaffold protein 2)
- FRY (FRY microtubule binding protein)
- RYR3 (ryanodine receptor 3)
- RASIP1 (Ras interacting protein 1)
- CNTNAP3B (contactin associated protein family member 3B)
- PGM5 (phosphoglucomutase 5)
- ARL4A (ARF like GTPase 4A)
- CPNE2 (copine 2)
- GFOD1 (Gfo/Idh/MocA-like oxidoreductase domain containing 1)
- MIER2 (MIER family member 2)
- TNFRSF10D (TNF receptor superfamily member 10d)
- GJA5 (gap junction protein alpha 5)
- LIMS2 (LIM zinc finger domain containing 2)
